Organism: Mus musculus
Source: miEAA, NPInter mature

microRNAs (26):
- mmu-miR-1224-5p
- mmu-miR-15a-5p
- mmu-miR-15b-5p
- mmu-miR-16-5p
- mmu-miR-181a-5p
- mmu-miR-181b-5p
- mmu-miR-181c-5p
- mmu-miR-181d-5p
- mmu-miR-1907
- mmu-miR-195a-5p
- mmu-miR-1961
- mmu-miR-1962
- mmu-miR-322-5p
- mmu-miR-425-5p
- mmu-miR-485-5p
- mmu-miR-489-3p
- mmu-miR-497a-5p
- mmu-miR-503-5p
- mmu-miR-532-5p
- mmu-miR-543-3p
- mmu-miR-6339
- mmu-miR-6342
- mmu-miR-6353
- mmu-miR-6386
- mmu-miR-6419
- mmu-miR-98-5p

microRNA set: NONMMUG015009
